Organism: Homo sapiens
Source: Alliance of Genome Resources disease annotations
Evidence codes: IAGP association of genotype and phenotype

Associated genes (1):
- IDH2 (isocitrate dehydrogenase (NADP(+)) 2): implicated, IAGP

Disease: D-2-hydroxyglutaric aciduria 2
A D-2-hydroxyglutaric aciduria that has material basis in heterozygous mutation in IDH2 on 15q26.1.
Identifier: DOID:0111352
Synonyms: D2HGA2; IDH2-RELATED CONDITION
Parent terms: is a D-2-hydroxyglutaric aciduria; is a autosomal dominant disease
